ER overload response
Mus musculus, Gene Ontology annotations

The series of molecular signals initiated by the accumulation of normal or misfolded proteins in the endoplasmic reticulum and leading to activation of transcription by NF-kappaB.

Identifier: GO:0006983
Synonyms: endoplasmic reticulum overload response; EOR; ER-overload response
Parent terms: is a ER-nucleus signaling pathway; is a response to endoplasmic reticulum stress; is a cellular response to biotic stimulus
Child terms with annotated genes: positive regulation of autophagy in response to ER overload (3)
Aspect: biological process
Evidence codes: IBA biological aspect of ancestor; IDA direct assay; IEA electronic annotation; IMP mutant phenotype; ISO sequence orthology; ISS sequence or structural similarity

Genes annotated directly (12):
- Trp53 (transformation related protein 53): acts upstream of or within, ISO
- Selenos (selenoprotein S): involved in, IEA; ISO
- Ins2 (insulin II): acts upstream of or within, IMP PMID:11854325
- Ppp1r15b (protein phosphatase 1, regulatory subunit 15B): acts upstream of or within, IDA PMID:14638860; IMP PMID:14638860
- Gsk3b (glycogen synthase kinase 3 beta): acts upstream of or within, IDA (occurs in fibroblast) PMID:14744935; ISO
- Wfs1 (wolframin ER transmembrane glycoprotein): involved in, IEA; ISO
- Hspa5 (heat shock protein family A (Hsp70) member 5): acts upstream of or within, IDA PMID:11854325
- Tmco1 (transmembrane and coiled-coil domains 1): involved in, ISS; IEA; ISO
- Eif2ak3 (eukaryotic translation initiation factor 2 alpha kinase 3): involved in, ISS; ISO
- Ccdc47 (coiled-coil domain containing 47): acts upstream of or within, IMP PMID:17204322
- Atg10 (autophagy related 10): involved in, ISO
- Ddit3 (DNA-damage inducible transcript 3): acts upstream of or within, IMP PMID:11854325 | involved in, IBA; ISO; IEA

Further genes annotated to more specific terms (2):
- Bid (BH3 interacting domain death agonist)
- Bcl2l11 (BCL2 like 11)
